Organism: Homo sapiens
Source: Harmonizome dataset CTD Gene-Disease Associations
Set type: disease
Association: gene-disease associations by manual literature curation
Measurement: association by literature curation

Genes (28):
HLA-DQB1, THEMIS, BACH2, HLA-DPB1, TNFRSF14, CELIAC9, ICOSLG, RUNX3, CCR4, SH2B3, CELIAC12, CELIAC13, CELIAC10, MYO9B, TGM2, IL21, HLA-DQA1, CELIAC8, CELIAC2, CELIAC5, CELIAC6, CELIAC7, IL15, ZMIZ1, CTLA4,
ETS1, CD80, CELIAC11

Set: Celiac Disease
An autoimmune disease of gastrointestinal tract that is caused by a reaction located_in small intestine to gliadin, a prolamin (gluten protein) found in wheat, and similar proteins found in the crops of the tribe Triticeae. The disease is associated with HLA-DQ gene. It has_symptom abdominal pain, has_symptom constipation, has_symptom diarrhea, has_symptom nausea and vomiting, and has_symptom loss of appetite. (Human Disease Ontology, DOID_10608)
Link: http://ctdbase.org/detail.go?type=disease&acc=MESH:D002446
